GO term: atrioventricular valve development
Species: Bos taurus
Database: Gene Ontology annotations
Description: The progression of the atrioventricular valve over time, from its formation to the mature structure.
Identifier: GO:0003171
Synonyms: AV valve development
Parent terms: is a heart valve development
Child terms with annotated genes: mitral valve development (7); tricuspid valve development (3); atrioventricular valve morphogenesis (9)
Aspect: biological process
Evidence codes: IEA electronic annotation

Genes annotated directly (1):
- TBX20 (T-box transcription factor 20): involved in, IEA

Further genes annotated to more specific terms (10):
TWIST1, DCHS1, SLIT3, NOTCH1, GJA5, HEYL, GATA4, BMPR2, EFNA1, ADAMTS19
